GO term: octanol dehydrogenase (NAD+) activity
Species: Macaca mulatta
Database: Gene Ontology annotations
Description: Catalysis of the reaction: 1-octanol + NAD+ = 1-octanal + H+ + NADH.
Identifier: GO:0004552
Parent terms: is a alcohol dehydrogenase (NAD+) activity
Aspect: molecular function
Evidence codes: IEA electronic annotation

Genes annotated directly (1):
- ADH1B (alcohol dehydrogenase 1B (class I), beta polypeptide): enables, IEA
